Organism: Gallus gallus
Source: Gene Ontology annotations
Aspect: molecular function
Evidence codes: IBA biological aspect of ancestor; IEA electronic annotation

Genes annotated directly (1):
- P2RY12 (purinergic receptor P2Y12): enables, IEA

Genes annotated directly: enables, IEA; IBA (4):
ADORA2B, ADORA2A, ADORA1, ADORA3

GO term: G protein-coupled adenosine receptor activity
Combining with adenosine and transmitting the signal across the membrane by activating an associated G-protein; promotes the exchange of GDP for GTP on the alpha subunit of a heterotrimeric G-protein complex.
Identifier: GO:0001609
Synonyms: adenosine receptor activity, G protein coupled; adenosine receptor activity, G-protein coupled; G protein coupled adenosine receptor activity; G-protein coupled adenosine receptor activity; P1 receptor
Parent terms: is a G protein-coupled receptor activity
